Organism: Homo sapiens
Source: Harmonizome dataset JASPAR Predicted Human Transcription Factor Targets 2025
Set type: transcription factor
Association: target gene-transcription factor associations predicted using known transcription factor binding site motifs
Measurement: association by computational motif search

Genes (2107):
MC5R, H3C7, H4C15, NUDT13, IRGM, ARL17B, ARID4A, ACSL5, ZNF556, H2AC11, SNX11, GCNT2, NAT8, SBDS, PRR20E, BABAM1, RUMY4, ENSA, TDRKH, CNOT3, PRR19, AGXT, POTEB3, HRNR, MPZ,
ZKSCAN2, JAML, RASL12, HBG2, TRIM50, FKBP6, AP3M2, GSK3B, LY75-CD302, ZIM2, PEG3, PSD4, GLS2, ARMH4, KLF9, PRAMEF26, SEMA3G, RAB4B, LRRC45, LGMN, CHGA, GRM8, SPNS1, ASPM, CHORDC1,
LDB2, ZNF705D, GTPBP10, GNG7, PDZK1, ZNF146, AARS2, HBE1, OR51B5, MITF, SMIM23, CHRFAM7A, FDFT1, MOCS2, IL16, KBTBD13, RANGRF, ZNF555, ACTL8, RNF5, TUBA3D, H2BC4, CHEK2, REEP6, TERB2,
NANOS1, EPHA10, TMEM161A, PMF1-BGLAP, ZFP37, OR5K2, HNRNPH2, DLC1, ALKBH6, IQCF1, GOLGA8B, PLAAT4, IL1RN, GPR149, CRLF2, PCYT1A, TFCP2, MAN2B1, WDR83, TMEM205, RAB3D, TFE3, HBEGF, PTPN4, VWF,
LLGL1, CNTN5, CABS1, OPN1MW3, MFSD11, LDHD, KCTD10, UBE3B, VMAC, DUSP28, TMSB15C, IL9R, ACOT2, FBRS, KDSR-DT, RGS9BP, MRPL30, ERMP1, IQCN, TRIM74, VTA1, ZNF585A, ZBED1, DHRSX, NLRP4,
FIRRM, KMT2E, SPAG7, PTH2R, ZNF57, GABRG1, DNAJB5, AGPAT1, PLK5, GPAM, CDCA2, GOLPH3L, NUP88, NDUFB11, MAPK13, SZT2, MED8, NRDC, AP2A1, PCNX4, TRIM31, E2F7, LRCH4, TMEM256, PRAMEF12,
ODF1, MTMR4, MANF, PRAMEF2, GCDH, LGALS3, NAT9, SLC38A12, SLC39A13-AS1, ZKSCAN4, SRGAP2B, FAM156A, NDC1, GSX2, ISL2, SNRPD2, PRR23D2, CANT1, FCRL4, PRAMEF13, IMPDH2, WDR24, AKR1C2, TRIM45, PRAMEF14,
SSR4, HNRNPCL1, HNRNPCL3, DCBLD2, PEDS1, NDUFAF8, NOTCH2, ATP5MC1, CCNB2, SLC25A2, OR51L1, MELK, CYP4B1, PTGR2, KLHL26, ZNF644, TMEM53, SAP18, HLA-DQB2, MT1G, ISOC2, POTEI, EDNRB, LRRN1, ZMPSTE24,
C3, ZNF454, IFIT2, MAP2K6, TNRC6B, VPS41, BPY2C, PIGU, URAD, SOAT2, ZNF45, ANKHD1-EIF4EBP3, ANKHD1, GSTA1, QRSL1, RTN4IP1, MMP12, TOR3A, GJA8, NCK1, MMP14, EMD, CYP4F11, CT45A10, PCK1,
SYT14, ARFGAP2, LINS1, LRCOL1, MBD5, FYTTD1, FAM149B1, SRSF6, BRIX1, WBP2NL, PRR23A, CYP1A2, GREM2, METTL13, XDH, CGB7, SOCS4, PCCB, TUFM, LRATD1, CNTFR, HMGXB3, ALG13, USP30, RMI1,
KCNN4, DEFB116, ASF1A, POLK, OR2M5, LYG2, LORICRIN, ARMC6, SLC39A5, POTEF, KHDC1, TMEM218, HSF2, RFPL1, SLC25A21, CIMIP1, NALF2, FAM156B, KAT7, DBT, RNF128, PCDHA4, RSL24D1, NDUFAF3, LRRC59,
ZNF630, ATF7, PRPF38B, LANCL2, DUSP13B, FXN, EXOSC8, ZNF615, VCP, CDH9, UBALD2, HYKK, PXMP4, POTEE, POLR1B, NPHP4, PCP4L1, HAGH, FAHD1, PIK3R3, DERL2, AGFG2, ZNF93, RBM4, TRMT10B,
APOL3, ZNF678, ZNF595, S100A1, NLRP7, HSCB, CCNG2, SP8, TERF1, FAM163A, CNOT1, OTP, SPAM1, ECT2, IL25, RFPL2, STIL, GCLC, GPR119, CACFD1, SSX4, GOLGB1, COASY, AKR1B10, RND1,
LGALS7B, TRIM24, PRAMEF33, IDH3G, NEK10, MRPS34, PRR11, VPS26B, PABPN1, VMA22, GIPC1, TMEM160, SUPT20HL2, ADPRHL1, TMEM61, DHCR24, BLK, FMNL3, ZPBP, ARL6IP5, RPH3A, RRN3, ERRFI1, APOM, BAG6,
GPR108, TRIP10, IPO11, TEPSIN, NPHS1, HLTF, TP53BP1, PRAMEF5, FPR3, TXNIP, RBP4, FLACC1, ZGRF1, PFKFB2, DEFB119, PRAMEF1, SIX6, ZIM3, TINAGL1, STOM, OR9A2, MICAL1, UXT, PPP1R9B, KIF24,
CIART, ZNF442, LIX1L, DIDO1, KANTR, QPCTL, CSRP1, CTAG1B, SH3BP1, PMIS2, GPSM3, RNF6, ABCF1, THBS2, OAZ1, JSRP1, ANXA6, HADH, TRPM5, KCNQ1, PINX1, LRRC14B, ZNF320, PBXIP1, BLCAP,
RWDD2A, WDR81, H2BC5, MAPKAPK2, CRIM1, OXT, RBMY1D, TAC4, A4GNT, FAM181A, TARBP2, CLDN17, IRGC, ETV5, CLDN14, POC1B-GALNT4, LRRC4B, PPP2R5D, NLGN2, BTN3A3, CFAP157, HSPA1A, DYNLT5, SLC39A2, DIMT1,
PRAMEF11, PRAMEF6, ARMH1, SCGB1D1, APOD, PRDX5, RNF133, S100A4, S100A3, GPR62, SMIM29, CUTA, HSD17B4, UGT3A1, EML2, PDHX, PRSS58, FAM162A, PGAP4, LY6E, ZNF44, NISCH, ATP5F1E, PRAMEF7, EVI5,
CIC, ADGRL2, NKX6-3, AMPD3, ANKS3, DNAAF8, PDZD2, ATF6B, C1D, SLC46A3, GPR158, BCR, GPR132, THSD4, SYK, RBBP7, CASTOR2, RIOK1, LMLN, DRC9, SLC22A7, TNNT3, ZNF382, ZNF529, CFH,
TNNT2, POLDIP3, H2AC4, PODXL2, HSD17B12, TMED7-TICAM2, RLIM, PCSK4, BUB1B-PAK6, FAM89A, PROSER3, HSPB6, NOSTRIN, ATPAF2, ADNP2, ING3, MLKL, SEC61A1, GDI2, LCE1E, EDC3, ZNF180, PCDHGA12, CHD1L, SLC25A44,
GPATCH8, LRRC18, POMGNT2, SYNGAP1, SLC1A1, CWF19L1, RAP2B, RPL36A-HNRNPH2, NCOA6, POTEC, PLA2G3, PER1, HS2ST1, SELENOF, DROSHA, DCAF13, ASTL, PTGDS, TDRD3, SPRR5, LINGO3, OR9G4, SAXO3, POLA2, MS4A6A,
CCR7, LCE6A, NSUN6, ARL5B, ZBTB26, TYROBP, RBAK-RBAKDN, SPDYE8, SH3TC2, GALNT15, SCGB1C2, CD48, EIF2B2, ADORA1, HTR1E, LSM4, PPP1R13L, POLR1G, OR52E4, SPIN3, SCGN, OR6N2, RPE65, ARHGAP9, LNPK,
DCTPP1, ANKZF1, ATG9A, KLHDC2, B4GALT2, SLC67A1, SRP54, HOXB2, ENPP4, CCDC63, TTC16, ETV1, LIMS3, BRI3BP, PVALB, RNF43, SCGB3A2, SSR1, LRRC10, FBXL22, TRIML1, ZBBX, DLGAP3, ZBTB47, MEIOC,
ARHGEF39, SLC35H1, VPS4A, TIGD6, CYP51A1, EXOC3L2, GDF11, POLD2, ZNF300, METTL27, ILF2, SLC17A2, AIRIM, BLOC1S1, AP3B1, REPS1, DHRS4, BCAT2, SRI, WFDC11, MYOZ3, CAV2, MAGI3, TNFRSF1A, RPL15,
SLAMF1, SH2B1, CD300E, ZNF212, MCF2, SLC5A5, ASGR1, PNPO, CLCF1, PALMD, NME9, BAG3, NKRF, SCGB1D2, POP5, ZC3H8, GPR3, ASB7, COLEC11, HELT, BLOC1S2, APBB2, TMX2, MED19, PHF5A,
OR4N4, OR4N4C, LYPD5, ZNF283, KRTAP10-12, GCG, GIMAP7, HMG20A, GUCA1C, NOC3L, ZNF728, GGPS1, TNFSF14, RIPPLY2, RIMBP2, SOAT1, PPP2R5A, CPA4, RAB30, ZNF222, SEPSECS, UNC13A, TCF7L2, MRPS16, RWDD4,
DSG2, TBCEL, LINC02854, DDC, GABARAPL1, DPPA3, ANKRD36, TRMU, NIPAL1, FKBP7, SPATA21, RPS29, LRR1, TAS2R10, COQ9, CIAPIN1, SPATA31G1, SCO2, KIAA1586, PPME1, ZNF670, TP53, DUSP12, TMEM258, FEN1,
POLD1, ZNF547, CSF2RA, ASRGL1, MRPS22, DCLRE1A, RPL37, NF2, ZNF215, CEP70, EMCN, CETN3, ZNF331, RIN2, SMIM7, ZNF519, PLIN5, NRIP3, SLC9C2, PPIL4, WWTR1, RPL17-C18orf32, WDR49, TNFRSF8, TCEAL6,
SLC12A3, CYP2C8, MON1B, GUCA1ANB-GUCA1A, PSD3, PRKAR2A, KIAA0930, TMPRSS3, ZC3H11B, POLR2D, NPIPB3, NPIPB4, EEF1B2, NDUFS1, ZNF532, MTFR2, NMBR, TMEM268, TNFSF13B, ASDURF, NAA16, NUDT16, NUDT4, H2AC25, H2BC26,
ZNF546, WDR45, IL23A, TXNDC16, GPR137C, ZBTB32, ZNF727, CLIC1, KCTD7, ZNF729, ZNF726, ZNF559, ZNF559-ZNF177, ABCB8, FAM110A, H2BC1, H2AC1, DCTN4, ZNF138, ZNF716, LNC-LBCS, ZNF738, CYP4F2, ZNF141, UBB,
ZNF862, H2BC11, PCDH10, KCTD9, WDR17, GTF2IRD2B, DHDDS, ZNF213, CEP95, ASF1B, TICRR, MOGAT1, CXCL9, CCNG1, MSH5, E2F8, SETD5, PLSCR4, ZBTB5, ALDH4A1, MCM3, EIF4G2, LYPD4, DMRTC2, TBC1D10C,
SDR9C7, EPX, STC1, CALCOCO1, AGPAT5, PM20D1, EZH2, ADAMTS20, MTERF2, LIX1, TMEM33, ZFAND4, ZNF257, MIS12, RAD51B, BAHCC1, PSMC1, ZNF441, SAT2, MIIP, TFPT, SIAH3, HOOK1, SEL1L, SH2D5,
KIFAP3, ZNF584, MCM5, ALKBH2, UBE2F, CAND1, USP8, GANC, CNTN1, ADA2, KRABD5, CYP2U1, KIFC3, SSX2B, CCDC51, TMA7, SYBU, WDR25, SLC25A34, DCAF15, INTS7, DTL, CDC25A, XRCC3, ZFYVE21,
HNRNPCL4, WDR37, MLH1, ZNF730, SUZ12, DPEP3, PDIA3, PHOSPHO2, KLHL23, CFAP210, PRAMEF15, PRAMEF20, FGFR2, ZNF101, SNCA, TBX18, CALD1, ZNF723, CFAP36, IMP4, MRPL39, HMCN1, FOCAD, GSTZ1, POMT2,
CBX1, EDDM3A, EXD1, DGCR6L, CFAP100, IFFO1, KRTAP9-7, MACIR, TKT, PJA2, POLR1H, PRMT5, OR9G9, ZNF284, CCDC186, MBIP, ZNF799, ACAD11, LCTL, ACKR2, HIGD1A, CREG1, MEIG1, NUP133, LNX1,
SP140, CSNK2B, DAND5, GCM1, TOP2A, SARS2, GLIS1, HAUS2, LRRC57, ACAD9, IFNG, ZNF79, H2BC12, H2AC12, INSM1, SLC25A27, CYP39A1, PDIA4, CELF6, CKS1B, SHC1, TP53RK, UGT2B7, GCC2, DNAI2,
FAM221A, PLCXD2, PRR15, XKR6, GMPPB, SAXO6, SAP130, LDLR, NUDT2, MEP1B, BRD1, TUBB4B, OR51S1, CAMTA1, NKIRAS2, STEAP1B, SPDYE4, GPR151, OR12D3, VEZT, RNF169, CCRL2, DNASE1L1, UCP2, MYO1E,
TPCN1, DRC10, IL17F, AGK, STEAP3, EDDM3B, CENPVL3, PRAMEF8, KRABD2, CFAP119, ZC3H13, GABPB2, CDC42SE1, PHF6, PEX7, NUP93, MYBBP1A, NEB, ZNF513, FIBIN, NRN1L, ZNF735, MAP4K5, MARK2, DORIP1,
BLOC1S4, HBP1, LYPD1, GPR15, GLYAT, UVRAG, PEDS1-UBE2V1, CPTP, INTS11, KIF20B, TAL2, ZNF354A, LRRC70, TESK2, BHMT2, DACH2, CA13, USP17L7, BTN3A2, ST8SIA3, BAK1, MECR, LEAP2, MRTO4, EMC1,
CROCC, SYT12, TCEAL8, SMAD1, USP17L2, USP17L8, KIF1A, LCN2, TAS2R46, ZNF850, CDC7, ITPRID2, FGD6, GRAMD2B, ZC2HC1C, SH3BGRL, LARP7, HMGN5, CGB2, RAB44, LEUTX, DCAF17, PRAMEF4, NR4A1AS, ZNF254,
NDRG1, CENPU, TLX3, HSFX4, KATNB1, BAZ2B, KCNG4, AOAH, ARPC5L, MDFIC, SMARCA5, EXOC1, SPATA17, ZNF549, TMEM170A, CLSPN, LEMD1, RBMY1F, RBMY1E, XYLB, SAMM50, NAIF1, SLC25A25, ENDOG, HMGCS1,
ZNF391, ELOVL5, GNE, OR7D4, UBA5, VPS37C, ZNF823, MED30, SLIT3, SLC16A12, STMN1, PTPMT1, KCNG1, CACNG6, SYCP2, REG3A, SYTL4, SNCG, PEPD, CCDC182, PHYHD1, TMEM220, MAPK8IP2, VPS37B, USP12,
DYRK1B, MARCHF5, ITGAE, ETS2, N4BP2, CXCR4, PLA2G7, TMEM252, CDK16, NEFH, SLC13A3, FCN3, GNGT2, SUMO1, SIGLEC1, VCF1, NUTM2B, NUTM2A, NOL4, MCM10, MSTN, NTPCR, MTLN, DLEC1, ERO1B,
SERPINB3, SERPINB4, NIT2, UPK2, HOOK2, RNASE7, TMEM74, CDC14C, MFSD12, ZFR2, ACKR4, TIMM10, TMED10, NUDT9, KPNB1, HDX, ODF4, MTRFR, FKBP14, BRIP1, ETFDH, CCDC112, BMX, PFN2, DDTL,
SPOUT1, AMIGO2, TPD52L1, PTGER4, PPP2R1A, NUS1, GCSAML, EEA1, GRPEL1, TNNI3, LMOD1, ZBTB20, EDARADD, ETV6, MOSPD3, KLHL36, CASP5, PIP5K1C, DNM2, DERL3, PSMD10, ATG4A, OTULINL, SERPINI2, SHC3,
NAPSA, SSH1, TOE1, PTBP2, FOXB1, MARCKS, SPRED1, NGDN, LIPK, FMO4, CISH, MAPKAPK3, DDB2, WDR53, CNOT6, RNLS, RSPRY1, PSME3IP1, SULT1E1, RCCD1, RTTN, MYO7A, DIAPH3, PRAMEF10, AFF3,
OR5B17, ZNF280A, WDR77, KAT2A, DCHS1, MYO1B, TUBB3, SCYL3, SOS1, TULP1, PRDM13, SYVN1, CSNK1A1L, MS4A1, FOLH1, VPS33B, OR8S1, SOD3, ZC3H15, ZFPM1, BTK, RPL36A, DEPDC4, SCYL2, LHCGR,
KCTD21, PRKD2, GID4, KLF18, SSX5, PPP1R36, PAK4, MMAB, APEX2, SLC7A8, AHCYL1, NR0B2, SYNDIG1L, ANKRD30B, TWNK, FBLIM1, HAX1, CAGE1, STK35, USP13, VNN2, VAC14, BIN2, SLC17A6, LCMT2,
MAGI1, SLC25A32, NME7, BLZF1, ACTN3, ZDHHC24, KRTAP22-2, CDC27, ADAM9, TM2D2, LYVE1, SIRT2, ZBTB6, DNAJC3, ZSCAN5C, LRIG3, GIMAP2, OSTF1, NMRK1, PGGHG, PIGS, EEF1G, GAD2, DEFB103A, OR8G3,
PRRC2B, WDR83OS, TASL, IGSF21, COL5A1, OARD1, APOL6, RNF14, MREG, NAALADL2, RAB37, GSDME, ACOT8, SP4, ZNF83, GJD4, CLDN9, SFR1, KDM4B, OR2T3, UBE2B, CDKL3, MOB1A, FAM89B, EIF4A1,
GJD3, BCAR1, GK2, CTRB2, GRAP, UBTD1, OLFM3, ARL16, SIMC1, RFPL3, TEX101, SLC39A3, PRSS2, TBC1D12, FCHSD2, SRRM1, GGN, CSF3, PARP11, LILRB4, PLCG1, S100A14, RC3H2, TCIRG1, LGR6,
FUT7, CDC42EP3, KLF6, ADRA1B, CACNA1S, SEC31B, XCL2, OR8J2, EFCAB11, ZNF804A, DUOX2, DUOXA2, B3GALT1, PSMB3, PCGF2, YTHDC2, UBQLNL, ZNF563, SERTAD3, KCNJ8, LRRC58, RHOA, COX14, ZNF540, DCSTAMP,
PKD2L2, KRTAP9-6, MED12, ANGPTL2, FILIP1, TFAP2E, SERPINC1, NSMCE2, WASHC5, TNKS, EXOC7, TMEM25, ENDOU, ORC4, IL9, GNPDA1, PVALEF, DPP9, PLD3, CCL24, ZC3H7B, RADIL, HOXC5, SPINT4, TEAD4,
NPEPPS, OR12D1, ROM1, FAM240C, FDXR, POLA1, ACTN2, SERTM2, HS3ST3B1, EIF2S3, LYSMD1, YBX1, FGF14, OR6C65, MT1F, SPAST, SREK1IP1, SLC25A10, TMEM242, PTPN21, FGF17, OR13A1, PDCD1LG2, TMEM81, GPR148,
MED23, ENPP3, SPOCD1, MINAR1, CLDN8, RPL27, IL1RAPL2, DHRS11, CTCFL, RBM17, GSG1L2, NUDT5, CDC123, CLTC, ZMAT1, COX7A2L, OR51B6, GPATCH2, SPAG5, ANKRD33, KRTAP2-3, PTPRC, PLCB2, CRTAC1, LILRA4,
ACSS2, TAS2R9, TPH2, SLC36A1, KLF8, PNN, HGS, CLASP1, AMER2, RNPC3, GALNT1, AKAP11, KBTBD12, CLINT1, GAR1, UPF3B, RASAL2, AKAP7, MID2, ARPC5, S100A5, PRMT2, KDELR2, NR2F1, FTCD,
GOLT1A, SCN5A, MORC3, DRP2, PHC3, SIRPG, RNASEL, HLA-DQA1, UFC1, OR5AR1, TAF1L, NR2F2, GP1BA, TPRG1L, ATOSA, LIN7C, CATSPER4, RNF167, SLC25A11, ADH1C, PTGFRN, PPP1R3C, IL36G, CHRM5, ZNRF2,
ALDH1L1, OR1L6, CIAO1, TMEM127, ENO3, MRPS24, RNASEH1, LMAN2, PRKCD, IFT74, RNF26, ARHGDIA, H2AL3, SAMD4B, DSC3, GMFG, FOSB, CD9, CFAP45, KCNK17, MAGEH1, ADORA3, MAU2, SUGP1, PRRC2A,
DUOX1, CLN8, CENPX, XPO4, MTHFR, IFRD2, FAM151A, MGST3, CCDC34, PCP2, TBX19, MARCHF9, H2AB2, SH3GLB2, SMAD4, CCL4L2, CCL4, BCAP29, APEH, EPHA7, RNASEH2A, ITGA7, SLC48A1, PRR23C, RYBP,
LIMK2, RBFA, TXNL4A, DAAM2, SPINK4, DUSP16, RCBTB2, FKBP2, MYO3B, SOSTDC1, CCM2L, ZACN, ATG14, MORN4, KRT36, CRLF1, ETFA, HP1BP3, RFC5, HUNK, LMO3, MRPL17, VPS72, LTBP4, CYP21A2,
SLC8A3, PRSS23, SEMA6B, SPACA6, KRT32, CEP126, OR8I2, GALNT18, DUSP10, SV2A, KMT5A, CSTF3, RPL14, ZNF624, PI3, CYP2F1, MSN, VAMP1, HTR1A, OR4D1, YBX2, HOXA1, MAOB, EXOSC2, SNORC,
OR5L2, CLTA, IFT56, CEP41, OLIG1, SCML1, PACSIN2, HJURP, BRMS1L, ZWILCH, AQP2, TYW1, TRAF3IP3, SH2D4B, CREB3L4, COL11A2, FITM2, SIGIRR, MMP1, ZNF263, WFS1, BMERB1, SERTAD2, CR1L, DGUOK,
ELSPBP1, ACSF2, BCLAF1, AP4B1, LRRC43, ZHX3, THRA, ACKR1, ATP1B4, ARHGAP24, MIA3, PLK1, FMC1-LUC7L2, ARMC10, PPIAL4E, CHI3L2, XPNPEP2, RBMXL1, FBLN7, KYAT3, IFITM5, MFGE8, HAO2, PDE2A, FOXN4,
FLCN, OTOF, TMEM41A, HOOK3, TEKT3, ZNF112, FIS1, PPY, KCNA6, KAZN, OR5B21, DCAF1, FRK, SMAD3, CRISP1, OTOS, KIAA1210, MTAP, SPRR2E, ZP4, KRT3, OR4D10, ZNF586, SHISAL1, OTUD6B,
PATE4, NFKBIB, IDH3B, DRGX, RNF40, ANGPT2, VGLL3, SLC25A5, AKR1C1, FCRLB, TRIM2, DENND1B, TBCK, IGSF9, PSMG4, TUBB2B, LRRC51, SLC6A17, MARK1, CWC27, STOML1, PML, MARVELD2, PARS2, HSPA1L,
BATF2, STK31, SLC5A7, ZNF527, AP1S1, SIAH1, OR2T27, TPRN, SPATS2L, NSUN3, SPATA31D4, SPATA31D3, TAS2R43, KRTAP13-2, ACCSL, LRRC53, OSBP2, CALHM1, OR1I1, CDKN1B, MAT1A, PDCD5, ATP13A3, COL6A3, TBC1D28,
OR51B4, GBP7, FUT6, TTC5, AHSG, POLG2, ANKRD24, DOK3, MGMT, SPACA3, MYBPHL, PTPRZ1, PCDHB11, ANXA3, LEO1, RNF215, ADRB3, CNEP1R1, IQCF5, PTP4A1, EGFLAM, TRIM63, RNF17, HCLS1, PCDH1,
LPL, KRTAP19-3, TENM2, ABHD6, MYLK, ALDH3A1, SPX, ASAP1, RHOJ, TAS2R38, ENTPD2, AKR1A1, CHAC2, COL17A1, JPH3, PLIN4, RGS4, TMED1, OR8B12, MYL6B, DMWD, ZNF786, SGPP2, ZNF562, KCNJ5,
PIK3CA, HLA-DRB3, OR51B2, BCS1L, MTNAP1, TEX2, FAM180A, GAD1, BRSK1, ALPK3, ROBO4, POLR3K, SNRNP25, MAP3K14, CFAP73, CDK6, ZNF117, ERV3-1, ZNF121, DFFA, PIWIL2, FAM167A, ZNF676, SFTPA2, METAP1,
TTR, CLEC19A, AMER1, ACAA1, MUC5AC, NLRP3, GMCL2, CHTF8, DERPC, POLR3F, OR7C2, RBM7, STARD7, TMEM86B, ZNF451, DYNC1I2, OR2D2, ZG16B, WIPF2, NUFIP1, GSTO2, PCDHA6, ZNF208, CMC4, PPP3CA,
SLC38A2, ZNF773, CHURC1-FNTB, KRT12, CHAF1A, WFDC8, LRRN3, RAB17, ACE2, ARGFX, IL1RAPL1, ZNF48, IL1A, EBF1, CHST11, SNTG1, VN1R4, MAML3, ELAC1, OR5D16, DTX1, OSBPL2, LRRFIP1, NPAS4, DDX18,
CXCL8, ALKBH8, NAPG, SLC2A11, FAM117A, OXSM, OTUD6A, G6PC1, MICOS10, PNKD, RNF103, HNRNPA1, CBX5, BMP4, RGS7BP, NIPSNAP1, PTCD2, GPR107, CENPH, SIM1, RCHY1, PLAC8, EIF2AK1, MFSD1, SMAD9,
PNMA8A, NDFIP1, CDH20, TSPAN2, CCNL2, CCNC, HAPLN1, KRT35, HTR3D, SNX32, MYOT, SNX21, TNNC2, CNTNAP2, DCAF7, FER1L5, ESS2, FOXC2, ZNF684, RBM4B, HOXC11, NRN1, VEGFD, OR5B3, ABL2,
OR2Z1, PPP1R26, CBLN2, HAUS5, SRP14, WDTC1, SNX15, SPG21, SPRR3, ZNF710, SALL4, TEF, SCAI, SMIM42, RASL10A, LYSMD3, ZNF250, UBE2U, SLC12A5, CLRN3, RHBDF2, FIGLA, PLS3, ZNF625, SLC16A7,
MAP2K2, BLVRA, CFAP144, USP7, ZNF34, PSPN, CLCA4, DNAH1, TSPAN6, ADD1, PMPCB, KCNC3, LCE7A, GOLGA8G, FN3KRP, SAMD3, TMEM200A, F3, PCDHGA3, DMKN, FAM53C, AKTIP, SNX18, SLC6A20, LAIR1,
HMG20B, INVS, CPLX4, ITGA3, FADS2, PDGFD, WDCP, KCTD19, LRRC36, RXFP4, SGF29, CXXC4, CENPVL1, ZNF169, CCDC15, MAP10, EML1, ZFP64, LCE1F, OR5L1, SPACA5, XRCC2, PCDHB16, GRIPAP1, STPG3,
BRD10, FLII, CT45A8, IZUMO1, LYST, RAPH1, TAS2R7, KHDC1L, SPMAP1, LGALS9C, B4GALNT1, LPA, MMP13, ANKRD40CL, TMEM191B, DARS2, PTPRB, WASL-DT, GAGE12B, BCL9, CLCN6, RHAG, MEOX1, FAF1, SDR39U1,
ANKRD7, NDUFAB1, TINAG, NHLRC2, PATE2, RB1CC1, TAL1, ANKRD36C, ANKRD36B, CEP83, ASS1, PSMB1, NFX1, BRDT, RCC2, SEMG1, DCX, KRT14, ZNF484, CHMP4C, MYO16, CCDC33, HIKESHI, PPP1R1B, TM4SF1,
NSDHL, RELB, GALNT14, R3HDM1, ZRANB3, CCDC180, DNAAF10, DLL3, EPHB3, RAB7A, ARFGEF2, ETFB, PCDHB12, FBXO36, EIF4H, NBPF1, TMEM38A, GPX7, MOGAT3, DPM2, ZSCAN5A, COL5A3, ARPC3, DNAJC21, GDF15,
INSIG2, FCGR1A, ANTXRL, ATG10, ZNF681, FAM13B, PSMA7, COL9A2, ZBTB33, VSIG4, DPY19L3, PATE3, PCDH15, SLC7A11, ZNF829, ZNF568, SMPDL3A, TTC14, H2BK1, ZNF772, TOMM20, OR13G1, ATAD3B, CEP63, PRKAG3,
CARD14, EIF2S3B, GSR, FYB2, UGT2B11, LINC02268, SH2D3A, FREM1, L2HGDH, DMAC2L, MAGEA3, GFUS, C1QBP, GNL1, CRTC2, SPMIP6, PSMD14, GLIPR1, CAPN12, TSPY10, KIFC1, TCF12, SHFL, PATJ, DDHD2,
NOCT, PPIP5K2, GIN1, ASPRV1, RXRB, SPRR2B, MANEA, ATP10A, RSPH4A, GYG2, NLRP1, NOL6, DDX56, RNFT1, GABRA1, UGT2B4, RNASE9, SLC25A53, FYN, CAPN7, OR9H1, PGAP1, FLAD1, CUX2, MKI67,
DEFB118, PTPRU, NUF2, ADHFE1, ALAD, SUMO4, MITD1, KRT222, SMIM30, RAB43, ZNF274, DYDC2, BCL6, SYNGR1, GFI1B, OR7C1, ADGB, FAXDC2, OR13C8, RNASE1, ATP6V1G2, FBLL1, PLRG1, TRIM5, SAGE1,
SLC5A12, PNPLA1, CYP3A7-CYP3A51P, CYP3A4, CDC37L1, CNTNAP4, REXO2, MICU1, TJP2, ARL4A, ATXN7L3B, ORC5, IMPG1, SMNDC1, ERO1A, YIPF3, SYCP3, OR2G6, TRAPPC11, SPRR2G, LY6S-AS1, SCYGR7, S1PR3, SEC11C, ABHD10,
NNMT, DUT, NUTM1, MED12L, BUB1B, GPATCH1, NOP10

Gene set: NFYA
nuclear transcription factor Y, alpha. The protein encoded by this gene is one subunit of a trimeric complex, forming a highly conserved transcription factor that binds to CCAAT motifs in the promoter regions in a variety of genes. Subunit A associates with a tight dimer composed of the B and C subunits, resulting in a trimer that binds to DNA with high specificity and affinity. The sequence specific interactions of the complex are made by the A subunit, suggesting a role as the regulatory subunit. In addition, there is evidence of post-transcriptional regulation in this gene product, either by protein degradation or control of translation. Further regulation is represented by alternative splicing in the glutamine-rich activation domain, with clear tissue-specific preferences for the two isoforms. [provided by RefSeq, Jul 2008] (NCBI Entrez Gene Database, 4800)
Link: https://ncbi.nlm.nih.gov/gene/4800
